Organism: Homo sapiens
Source: miEAA, miRBase Seed family mature

microRNAs (1):
- hsa-miR-7851-3p

microRNA set: ACCUGGG
